Relations of Homo sapiens KBTBD4 in MSigDB transcription factor motif sets, through Pathway Commons

KBTBD4 has its expression controlled by GABPA; GABPB2; HNF1A; LEF1; SP1.